Relations of Homo sapiens UNC50 in curated interaction databases, through Pathway Commons

UNC50 interacts with AK4 (BioGRID) [PMID 33961781]; AQP6 (IntAct/BioGRID) [PMID 32296183]; ARF1 (IntAct) [PMID 17853888]; CLEC10A (IntAct/BioGRID) [PMID 32296183]; CLRN1 (IntAct/BioGRID) [PMID 32296183]; CREB3 (IntAct/BioGRID) [PMID 21516116, 31515488]; DARS2 (IntAct/BioGRID) [PMID 32296183]; EBP (IntAct/BioGRID) [PMID 32296183]; ELOVL4 (IntAct/BioGRID) [PMID 32296183]; ERGIC3 (IntAct/BioGRID) [PMID 32296183]; FAM209A (IntAct/BioGRID) [PMID 32296183]; FCER1G (BioGRID) [PMID 32296183]; FFAR2 (IntAct/BioGRID) [PMID 32296183]; FITM2 (IntAct/BioGRID) [PMID 32296183]; GPR152 (IntAct/BioGRID) [PMID 32296183]; GPX8 (IntAct/BioGRID) [PMID 32296183]; HNRNPH1 (BioGRID) [PMID 26760575]; HSD17B11 (IntAct/BioGRID) [PMID 32296183]; HSD17B13 (IntAct/BioGRID) [PMID 32296183]; IFNGR2 (IntAct/BioGRID) [PMID 32296183]; KCNJ6 (IntAct/BioGRID) [PMID 32296183]; LIN28A (BioGRID) [PMID 33961781]; LMNA (BioGRID) [PMID 24623722]; MFF (IntAct/BioGRID) [PMID 32296183]; MFSD14B (IntAct/BioGRID) [PMID 32296183].
UNC50 interacts with MGST3 (IntAct/BioGRID) [PMID 32296183]; MTIF3 (IntAct/BioGRID) [PMID 32296183]; MUC1 (IntAct/BioGRID) [PMID 32296183]; PIK3CA (IntAct) [PMID 34591642]; PTP4A1 (BioGRID) [PMID 33961781]; REEP4 (IntAct/BioGRID) [PMID 32296183]; REEP6 (BioGRID) [PMID 33961781]; SAR1A (IntAct/BioGRID) [PMID 32296183]; SEMG1 (BioGRID) [PMID 33961781]; SGPL1 (IntAct/BioGRID) [PMID 32296183]; SLC10A1 (IntAct/BioGRID) [PMID 32296183]; SLC10A6 (IntAct/BioGRID) [PMID 32296183]; SYVN1 (BioGRID) [PMID 33961781]; TEPSIN (IntAct/BioGRID) [PMID 26496610]; TMED8 (IntAct/BioGRID) [PMID 32296183]; TMEM14B (IntAct/BioGRID) [PMID 32296183]; TMEM167B (IntAct/BioGRID) [PMID 32296183]; TMEM234 (IntAct/BioGRID) [PMID 32296183].